Estradiol 17 beta-dehydrogenase 1 (17-beta-HSD1)
Therapeutic Target Database, clinical trial target

Gene: HSD17B1
Synonyms: Short chain dehydrogenase/reductase family 28C member 1; SDR28C1; Placental 17-beta-hydroxysteroid dehydrogenase; Estradiol 17-beta-dehydrogenase 1; EDHB17; EDH17B2; EDH17B1; E2DH; E17KSR; 20-alpha-HSD; 20 alpha-hydroxysteroid dehydrogenase; 17-beta-Hydroxysteroid dehydrogenase type 1; 17-beta-HSD 1
Class: CH-OH donor oxidoreductase
EC number: EC 1.1.1.62
Function: Has 20-alpha-HSD activity. Uses preferentially NADH. Favors the reduction of estrogens and androgens.

Drugs by highest clinical status
Phase 1: NARINGENIN (inhibitor)
Investigative: 3'-(1-Benzothien-2-yl)biphenyl-3-ol (inhibitor); 3-[5-(4-hydroxyphenyl)-1,3-thiazol-2-yl]phenol (inhibitor); Ethyl estrone-16-methylcarboxylate (inhibitor); 16-(pyridin-4-yl)methylene-estradiol (inhibitor); 3-Fluoro-5-[5-(4-hydroxyphenyl)-2-thienyl]phenol (inhibitor); 16-isobutylidene-estrone (inhibitor); N-methyl estrone-16-methyl carboxamide (inhibitor); 3-[5-(4-hydroxyphenyl)-2-thienyl]phenol (inhibitor); 3-[5-(3,4-Difluorophenyl)-2-thienyl]phenol (inhibitor); N-(pyridin-4-ylmethyl) estradiol-16-carboxamide (inhibitor); 6-oxo-16-formyl-estrone (inhibitor); 16-(4-dimethylamino-benzylidene)-estrone (inhibitor); N-N-diethyl estradiol-16-methyl carboxamide (inhibitor); 2-Hydroxy-N,6-bis(3-hydroxyphenyl)-1-naphthamide (inhibitor); 3-[3-(4-hydroxyphenyl)isoxazol-5-yl]phenol (inhibitor); 16-(pyridin-2-yl)methylene-estradiol (inhibitor); 6-oxo-estrone (inhibitor); 2-Fluoro-5-[5-(4-hydroxyphenyl)-2-thienyl]phenol (inhibitor); N-methyl-N-ethyl estrone-16-methyl carboxamide (inhibitor); N-(1'-Phenyl-ethyl) estradiol-16-carboxamide (inhibitor); 7-Hydroxy-3-(3-hydroxyphenyl)-1-naphthonitrile (inhibitor); 3-[6-(5-Chloro-2-thienyl)pyridin-2-yl]phenol (inhibitor); N-(pyridin-3-ylmethyl) estradiol-16-carboxamide (inhibitor); 3'-(5-Chloro-2-thienyl)biphenyl-3-ol (inhibitor); 16-(pyridin-4-yl)methyl-estradiol (inhibitor); 3-(3-hydroxyphenyl)quinolin-7-ol (inhibitor); 16-(2',2'-Dimethyl)-propylidene-estradiol (inhibitor); 3,3'-Pyridine-2,5-diyldiphenol (inhibitor); N-isopropyl estradiol-16-carboxamide (inhibitor); 16-(pyridin-3-yl)methylene-estradiol (inhibitor); N-(4'-methyl-piperazinyl) estradiol-16-carboxamide (inhibitor); 4-[5-(3-Hydroxyphenyl)-2-thienyl]benzene-1,2-diol (inhibitor); 3,3'-Thiene-2,4-diyldiphenol (inhibitor); 1-Bromo-6-(3-hydroxyphenyl)-2-naphthol (inhibitor); 3-[5-(4-Hydroxyphenyl)-2-thienyl]-5-methylphenol (inhibitor); 16-(thiophen-2-yl)methylene-estrone (inhibitor); 3-[5-(3-Fluorophenyl)-2-thienyl]phenol (inhibitor); 3,3'-(1,2,4-thiadiazole-3,5-diyl)diphenol (inhibitor); N,N-diethyl estrone-16-methyl carboxamide (inhibitor); 3-[4-(5-Chloro-2-thienyl)pyridin-2-yl]phenol (inhibitor); N-isopropyl estradiol-16-methyl carboxamide (inhibitor); 3,3'-(3-Phenylthiene-2,5-diyl)diphenol (inhibitor); 16-beta-ethoxymethyl-estrone (inhibitor); 4-Fluoro-1,1':4',1''-terphenyl-3,3''-diol (inhibitor); 1,1':4',1''-terphenyl-3,4''-diol (inhibitor); 3-Hydroxy-7-(3-hydroxyphenyl)-1-naphthonitrile (inhibitor); 3,3'-pyrazine-2,5-diyldiphenol (inhibitor); 16beta-cyano-estradiol (inhibitor); 3-[5-(4-hydroxyphenyl)-1,3-oxazol-2-yl]phenol (inhibitor); 3-(6-hydroxy-2-naphthyl)benzoic acid (inhibitor); 3-(2-naphthyl)phenol (inhibitor); 3-(5-phenyl-2-thienyl)phenol (inhibitor); 16-isobutylidene-estradiol (inhibitor); 4'-(6-Methoxypyridin-3-yl)biphenyl-3-ol (inhibitor); N-methyl-N-ethyl estradiol-16-carboxamide (inhibitor); 16-(4-dimethylamino-benzylidene)-estradiol (inhibitor); 16-(2',2'-Dimethyl)-propylidene-estrone (inhibitor); 3,4'-(thiophene-2,4-diyl)diphenol (inhibitor); 3-[4-(4-Hydroxyphenyl)-1,3-oxazol-2-yl]phenol (inhibitor); 4-Methyl-1,1':4',1''-terphenyl-3,4''-diol (inhibitor)
Investigative: N-methyl estradiol-16-methyl carboxamide (inhibitor); N-(furan-2-ylmethyl)estradiol-16-carboxamide (inhibitor); N-(furan-2-ylmethyl)-estrone-16-methyl carboxamide (inhibitor); 2-(3-hydroxyphenyl)quinolin-6-ol (inhibitor); 5-(6-hydroxy-2-naphthyl)pyridin-3-ol (inhibitor); N-isopropyl estrone-16-methyl carboxamide (inhibitor); 16-(pyridin-3-yl)methyl-estradiol (inhibitor); 3,3'-(3-Methylthiene-2,5-diyl]diphenol (inhibitor); 2-Fluoro-4-[5-(3-hydroxyphenyl)-3-thienyl]phenol (inhibitor); 4'-(5-Chloro-2-thienyl)biphenyl-3-ol (inhibitor); N-methoxyethyl estrone-16-methyl carboxamide (inhibitor); 3-[2-(5-Chloro-2-thienyl)pyridin-4-yl]phenol (inhibitor); 3,3'-(1,2,4,5-tetrazine-3,6-diyl)diphenol (inhibitor); 3,3'-(1,2,4-Thiadiazol-2,5-diyl)diphenol (inhibitor); Equilin (inhibitor); Methyl estradiol-16-beta-carboxylate (inhibitor); 3,3'-(1,3-Thiazol-2,4-diyl)diphenol (inhibitor); 3,3'-thiene-2,5-diyldiphenol (inhibitor); 16-(4-cyano-benzylidene)-estradiol (inhibitor); 3-[5-(4-Fluorophenyl)-2-thienyl]phenol (inhibitor); 6-(3-Hydroxyphenyl)-1-phenyl-2-naphthol (inhibitor); N-ethyl estrone-16-methyl carboxamide (inhibitor); N-ethyl estradiol-16-methyl carboxamide (inhibitor); EM-1745 (inhibitor); 16-(pyridin-2-yl)methyl-estradiol (inhibitor); 16-beta-hydroxymethyl-estradiol (inhibitor); 3,3',3''-Thiene-2,3,5-triyltriphenol (inhibitor); 3,3-(1,3-Thiazole-2,5-diyl)diphenol (inhibitor); 1,1':4',1''-terphenyl-3,3''-diol (inhibitor); 3-[5-(4-Hydroxyphenyl)-3-thienyl]phenol (inhibitor); 5alpha-Androstan-3,17-Dione (inhibitor); 7-(3-Hydroxy-phenyl)-naphthalen-2-ol (inhibitor); NSC-94258 (inhibitor); 4-[5-(3-Hydroxyphenyl)-3-thienyl]-2-methylphenol (inhibitor); 6-(4-Hydroxy-phenyl)-naphthalen-1-ol (inhibitor); 2-Fluoro-4-[5-(3-hydroxyphenyl)-2-thienyl]phenol (inhibitor); 4-[5-(3-Hydroxyphenyl)-2-thienyl)-2-methyl]phenol (inhibitor); 4-ANDROSTENE-3-17-DIONE (inhibitor); 6-(3-Hydroxy-phenyl)-naphthalen-2-ol (inhibitor); APIGENIN (inhibitor); KAEMPFEROL (inhibitor); 2'-Monophosphoadenosine 5'-Diphosphoribose (inhibitor); Nicotinamide-Adenine-Dinucleotide (inhibitor)
